Organism: Xenopus tropicalis
Source: Gene Ontology annotations
Aspect: biological process
Evidence codes: IBA biological aspect of ancestor

Genes annotated directly (1):
- tcap (titin-cap): involved in, IBA

GO term: skeletal muscle myosin thick filament assembly
The aggregation, arrangement and bonding together of proteins to form the myosin-based thick filaments of myofibrils in skeletal muscle.
Identifier: GO:0030241
Parent terms: is a striated muscle myosin thick filament assembly; part of skeletal myofibril assembly
